r6 part of paragigantocellular nucleus
Mus musculus (genes given as human orthologs), Harmonizome dataset Allen Brain Atlas Adult Mouse Brain Tissue Gene Expression Profiles

Set type: tissue
Association: gene-tissue associations by differential expression of gene across tissues
Measurement: gene expression by in situ hybridization

High expression (1475):
GIGYF2, EIF4A3, CHST6, PYCR2, TMEM17, PPOX, RFX6, PSMA8, SACK1C, DNAL1, FASTK, SGPP1, CHPF2, FAN1, PKNOX1, DAPK3, PCDHGA2, ATP2B3, DMTF1, DNASE1, PLEKHM1, PI4K2B, ATL1, TAF11, ZNF641,
TMEM242, PCDHGA11, PCYOX1, EXOC4, TSHR, OR10J5, ATP5MJ, MSH5, ISOC1, CFAP68, ZCWPW1, ATP8A2, GALNTL5, DYTN, CLPX, EHMT1, GPR45, HAO2, SNX30, SMPDL3B, TRAT1, NUDT22, EMILIN3, UMODL1, MRPL36,
NFATC3, OR10C1, KLF2, BRCA2, NXPH2, ALX1, WDR1, DBX2, C9orf85, ZNF189, SLAMF1, ARPC1B, CDC25A, TMEM54, ZNRD2, WDR45, HNMT, SFRP4, TSTD2, NOL9, BANF2, ST6GALNAC4, FBXL7, ZBTB21, ARL13A,
USP40, UPK1B, PGRMC2, RRAGC, METTL21C, USP54, MKI67, NAP1L3, COPS7A, HLX, OR1M1, LRP2BP, TCTA, DAAM1, TRIP11, VSTM4, CCR4, CRYL1, MYO6, POT1, MCM3, ZFX, GTSE1, CIB2, LOC730159,
ZFP91, SNX27, DCAF10, PEAR1, TMPRSS7, CCDC38, RAB29, POF1B, DMAC2L, RCBTB2, KLC4, ABHD10, MRGPRE, APOB, PCGF3, NME4, OTOP1, SPRYD4, TFB1M, BCL2L1, NACC1, SLC16A6, LY6G5C, MCM6, CDC16,
DRG2, GTPBP4, CCDC25, SLC35F2, NHERF2, PARPBP, ZNF471, PSMB7, BIN3, ZNF341, SNCG, UGCG, CLCN6, GRAMD2B, BPIFB4, ARL5A, IRAK1BP1, ENPP5, SORD, ELOVL6, FDFT1, SLU7, LYSMD3, LIN7C, FERMT1,
VWA5B1, SMIM12, SPTSSA, TUBB3, MYH7, CMSS1, SCTR, PHB1, FCHO2, MTREX, PPP2R5E, PSMA5, SLC15A3, ACOT8, ZNF208, RNF14, SLC6A19, TRAF3, LILRB3, PIN4, EMP2, FMC1, QPRT, ATPAF2, ACSL3,
TRAPPC4, KLHL15, BEND3, CREB3, IGF1, DNAJC17, KCNJ16, FSIP2, EPRS1, MUC20, CAMSAP3, PCNX3, TMEM50A, EIF3J, SAMD15, YWHAH, TAS2R41, CCT3, RIC3, SHQ1, UTP15, HSPA4L, LPIN1, CDA, NAA60,
PSME3IP1, PLAAT1, BTNL9, PCDHGA3, SURF1, CYP2S1, NDST2, ABLIM2, AICDA, COG4, ERH, FKBP3, HSPD1, SH3RF3, GNGT1, IL33, TEX2, TMEM170A, LMNTD2, OASL, SNX19, ZNF503, DYNLRB1, SLC25A11, YOD1,
MINDY1, CYTH2, ATP6V1E1, EIF2S3, EIF4EBP3, ZFHX4, SNAP29, MMEL1, SEMA4F, SLC35B1, RASEF, SLC6A18, FAM228B, RHOT1, POLR2A, KCNMB2, ELF4, CBX8, TRMT13, PNPLA6, APOC2, DHX57, APOO, ADAMTS10, NADK2,
SCN7A, PRELID3A, WASHC5, ECHS1, TMEM45A, MAGED1, GSX2, HACD1, EDIL3, HERC6, CUEDC2, ACSL1, HPX, CATSPERD, MOK, NSDHL, SC5D, HDAC10, FTSJ3, COL6A6, REL, MAB21L2, ATP5MF, CUL5, CCS,
GPR155, LRRC27, GALNT1, MITF, PRPF18, RBM4B, FIG4, AKNAD1, ZNF274, APLP1, UCP3, APLP2, TJP3, PHB2, SH2D3C, ANKRD13D, FUT4, PLSCR3, BPNT2, OGFOD3, BABAM1, PPP1R13B, OCM, TFPI, ESD,
SCAP, ANGPTL1, MMP28, CISD1, SCNN1B, ACAD8, LYRM4, GALR2, ZNF750, BNIPL, ETFDH, ATP5PB, FGF19, FRS3, SLC12A3, DAD1, SLC38A10, GTPBP8, SLC51B, PDCD6, TAS2R4, CXCL3, VEPH1, CACNG1, JMJD4,
DUS4L, WDR18, SDR42E1, PLIN4, GCAT, SNX6, MSH2, RPS28, CCL17, C1QL4, RBBP5, DBNL, KGD4, NCAPH2, HSPA12B, FAU, ZNF790, TAF7L, ELOC, OLIG1, KIF13A, RBKS, RPS27A, AOC2, CLASP1,
ESPL1, AKAP11, DLK1, ELAVL2, HEMK2, EPHB4, PDZD7, BACC1, DNAAF19, DYNC1LI2, NDUFA2, PFN1, SUCLG1, SNX14, CD3E, COX6B1, CTF1, IP6K3, FHIP2A, ACTR5, EIF3K, ZNF622, GADD45GIP1, ALLC, TLN1,
KLHL26, TNFSF18, SLC50A1, IRF7, MAP4K5, OMG, KLF7, CRBN, ARTN, TSSK1B, MGARP, ELAPOR2, STX19, CEP162, THTPA, AIF1, CTRL, EZH1, MLXIPL, ZDHHC9, AKR1C3, PCDHB1, COL19A1, SLC51A, MYF5,
ADPRH, TOMM20, CCT5, IL1R2, ASNSD1, PSMC2, MAPK9, ENO1, USP48, TTC29, LEPROT, ABAT, SLC25A31, RNASE2, GGA2, AIFM2, SGO2, TAAR6, PLET1, GORASP2, EIF5A, LIMA1, MZT2A, KPTN, RBM19,
CSNK2B, TDRD1, DRC10, HDGFL2, POP5, DOK1, HMBOX1, ETNK2, RNF222, PALB2, DNAJC5B, MRPL58, QNG1, NSD2, BRF2, UBE2N, NR1H2, GSR, LYPD4, TSSK3, SERPINA5, AARSD1, DAP3, RNF224, HS6ST2,
AARD, YJU2B, KCTD5, CLPS, CDKL1, SLCO6A1, AGR2, CHD6, RPL23, INHBE, PRPSAP1, ANLN, FBXO36, SLC6A6, PLBD2, AEN, SIGLEC8, SOX5, GAS2L1, TAFAZZIN, ORC3, CPSF2, ADPGK, IL1B, LMX1B,
SH3BP5L, COPS5, ENDOD1, FAM135A, SPN, SERINC3, C10orf62, DNLZ, APC2, SUPT5H, NDUFAF3, SPR, GPHB5, NCS1, FBXO2, THUMPD2, TOR1AIP1, ODF4, C10orf88, MGP, IRAK3, RAP1GAP, CAB39, FDPS, NUAK1,
ATP6V1G2, HGS, ZCCHC17, CDKN2AIP, DYDC2, PPP1R27, PHLPP2, ACACA, ACTR1A, HIKESHI, CENPQ, SHD, CLSTN3, GBX2, FMNL3, KRCC1, SLC25A42, SEPTIN4, HMGB4, RPL13A, FBXO17, COXFA4L3, ABRAXAS2, CRACR2B, CKAP2L,
TM7SF2, ZC3H11D, KRT75, BPHL, FAM170A, MCAM, PIGV, PRRG4, DMC1, DEPDC7, HSD17B1, TTPA, EDEM1, CETN2, NDUFV2, LRPAP1, ALDH1A3, PSME1, RANBP1, CAP1, TMEM37, SLC16A12, CARMIL2, CDC42EP5, DENND4A,
MEPE, MIA2, CHCHD10, RAD17, ALDH5A1, CELA1, DRAM2, STAB1, ATAD2B, CCDC54, FAM163A, ILRUN, RYK, PDGFRL, AWAT1, NOC3L, SYT4, PIK3AP1, CCDC66, C16orf95, LRRC8D, DCAF8, NCOA4, RPL28, RAB9A,
CPEB3, TCEAL7, PRODH2, ELAVL1, TEX264, SLC2A4, RHAG, LSM14B, MRPL54, PLA2R1, COXFA4, OR4Q3, PASK, GFRAL, LRP3, GRIN3B, C8orf58, HIGD1B, CD48, FCGR2B, SCARB2, MRPL13, EFCC1, FLOT2, OLIG3,
EIF2AK1, RAB3GAP1, TRMT10B, SLFN5, TUT4, PSMD1, PGM3, ITGA10, UPF3B, MED18, NRBP1, CDC50B, GPR75, EPS15, FOXA3, PIP4P1, IFT54, UBXN1, IP6K2, FSIP1, MAP1LC3A, EXOG, CD300LG, SNN, DBT,
TADA2B, TMCO4, NAGA, SYCE2, AGR3, PSMD14, GABPA, FHIT, STK3, EGF, TUBA3E, POLI, ZNF263, NDUFS6, COA3, PRDM4, SCPEP1, ALG1, LLGL2, FBXW5, CLUH, NDUFB6, SLC22A23, RNF145, IGF2R,
ARHGAP42, UTP3, SAXO1, RWDD4, BYSL, BARX2, SH3BGRL, ZNF367, LPXN, ZBTB7A, FA2H, VEGFB, IMMP2L, TPT1, TMEM143, MARK4, MYRFL, ATP5MC3, LYZL6, APEH, OTOL1, GSTP1, DSE, ACP6, MOS,
MSH3, PSMC1, SPATS1, PHYHIPL, TTLL7, VWA8, EML6, ZFP3, TRIP4, NUP133, LGR5, ARHGAP12, SOX13, PRDM14, GBP5, MYBPHL, HDHD2, AGBL2, GPT, APBA3, FBXO41, SYAP1, CMAS, CTNNA3, SLC30A9,
PFDN2, TSPAN17, PRR9, ATP1B4, TRPM6, SPOCK2, LRWD1, FLII, ZSWIM7, SMIM8, C19orf18, PREB, TIMM10, TSTD1, BEST2, WT1, CLIC5, ACAT1, NR2C2AP, NCKIPSD, PLA2G4A, SPOPL, CCDC61, ARID4B, MRFAP1,
PLCL1, TMEM171, IL4I1, ABHD11, TMEM248, VN1R4, CRYBB1, GMNC, EPPK1, CPXM1, RNF13, KCNA3, CCDC124, MGST2, SSBP3, PRDX2, OR2T6, TBX21, SLC16A4, OR1D2, SAE1, VAPB, SLCO3A1, EVA1B, GAS2L3,
TMEM60, DNMT3B, CAMKK1, PRPF3, SCNM1, PELI3, ACAT2, SPINT4, MBD5, IFI16, NACA, GJB5, FECH, MBD2, CREBL2, RGL3, TAS2R38, CUL4A, SRP72, TALDO1, GARIN5B, BAG2, ZNF667, GREM2, RMND5A,
APMAP, PPP1R14B, PTPRCAP, AOC3, HOXD10, HMOX1, RCHY1, TOR4A, BLTP3A, SMARCA5, ADTRP, ACSM4, ABCC5, LRBA, TRIB3, HTT, SACM1L, SPMAP2L, IL20RA, ZSCAN29, POPDC2, LMNA, KANSL2, PCDHAC1, GKAP1,
NDUFAF2, DBP, SH3BGRL3, TMEM114, WWOX, VAC14, CLPTM1, SDF4, FAM227A, UBE2A, MKNK2, ARHGEF1, NDUFB8, SPRYD3, DENND2C, RPL7A, HEATR6, RRP15, ADH7, ADAMTSL2, CCDC125, HDAC11, GARNL3, LRRC8A, XCL1,
ATG5, SLC39A9, S100A10, MEGF11, TP53INP1, MTRF1L, RBM38, P2RX4, TSHB, FBXW8, IMP3, ADI1, MIS18BP1, ABCB9, MAGEE1, FH, TVP23A, APBB3, LPCAT1, TAS2R39, FREY1, HOXD8, SMPDL3A, C19orf47, LCTL,
TPPP3, SLC7A6OS, NLRX1, MAML3, KPLCE, SPACA9, SINHCAF, MND1, GAB3, KCNE3, USO1, SCN10A, PLCZ1, EARS2, SEMA3B, MED4, STUB1, KRT35, PEX26, DNPEP, FABP5, TBC1D12, DNAJC21, EGFL6, TCEA3,
ECEL1, GRIPAP1, CCDC110, SUCLA2, SOAT2, PI4K2A, CNGA2, BCKDK, CNN1, ZNF438, SYT13, CYBC1, PHGDH, SPESP1, CNIH1, TBCD, GFI1B, PRAF2, PSMB10, SGCB, ELAC2, CFAP299, ADAMTS6, TAS2R7, TRIM21,
ATP6AP2, KATNA1, SIX5, HABP4, PAK1IP1, SAMD4A, DCUN1D4, TMEM205, SMURF1, SLC4A9, VPS26A, ADAMTS14, COL9A1, STRIP1, OR52L1, PHLDA1, RPL24, RGCC, MAST4, GNAZ, CDC5L, DSC1, ADSS1, C12orf43, TSHZ2,
SYN1, GPRIN2, TAAR5, KIF13B, NOP56, KRT31, RUFY4, CDKAL1, PPCS, HES6, VARS1, UBL5, MED19, SRP68, ADAM11, AADAT, ZNF628, ALKBH2, METTL14, TNK2, GDF15, PRDM10, KPNA7, PGLYRP1, LRP2,
AGPAT3, RAB26, MSH6, YAE1, DDX24, HSF2, CCDC184, GPHA2, MED31, SERPINA7, MIGA1, LINGO4, EHMT2, YPEL5, COX16, LCN9, PLEKHG4, ATAD3A, NDUFV1, PITHD1, TMEM184B, RHOG, TAF1, RAB39A, MFSD12,
NATD1, ZDHHC4, SLC26A8, SEC16A, JAM3, EIF2B3, MORN3, SETBP1, ZNF276, GABARAP, PEX11A, NEFL, C1QTNF9B, SNRNP25, FGGY, F13A1, RABAC1, UBE2D1, SIL1, ADSS2, KIRREL2, BABAM2, MAP3K13, PARP12, F9,
CLYBL, ATG9B, LTC4S, CLDND2, SLC17A2, CMTM4, PGAP6, SERPINB1, ARHGAP21, EGFL8, CTRC, SART3, TMEM237, AURKAIP1, PSENEN, RASA2, SIAE, COL16A1, CASP8AP2, TMEM184C, PNPLA5, NOD2, RNF151, USP49, RNF10,
COA8, NHS, CARD9, CSHL1, DCK, NME5, SZRD1, FJX1, PAPLN, COPB2, ZBTB6, ATP7A, PCDHA2, FLRT1, CA2, ADGB, TUBB1, SMPD2, TRAPPC3L, TTC34, ANKRD33B, GFAP, GAB1, F2R, TSPAN32,
EGLN1, SNURF, TPCN1, TCIM, PSMB2, DCTN3, MDGA2, NDUFA3, DDT, ANO9, ZNF687, HOXB13, ZNF142, FGD4, TMCO1, DENND6A, TMEM255B, FIMP1, ATP10B, AIRE, COA4, SLC38A1, EQTN, SLC2A5, ANAPC2,
GTF3C6, LMOD2, TMEM14C, POU2AF3, MCOLN1, FAM170B, CD248, ADCYAP1R1, RND2, ELL3, THAP2, KCP, KLHL25, ABCC8, C16orf78, LRMDA, ANKRD11, TNS1, APH1B, ARHGDIG, AKR1B1, TNK1, COG6, RAP2C, IDO1,
BAZ2A, MSTO1, TESK1, DNMT3A, GALNT15, CCDC34, NLRC4, ATOX1, LUM, GALC, DIP2C, HS6ST3, MMD2, FRRS1, METTL26, SGSM3, GPR82, ZFP28, SLC22A13, RGS7, GHRHR, HSD17B13, PGAP4, GJA5, PNCK,
LONP2, TMEM192, GNG3, ATMIN, CLDND1, PCYT1B, UPF1, ZNF879, GCNT2, CD274, LRRC34, ASPDH, FAM178B, FGFBP3, CEL, BNIP3L, CAST, KXD1, DERL3, PGAM1, SLC25A17, SLC20A1, CEP128, ZDHHC18, CISD2,
FGL2, DDC, ZNRF1, HGD, CEBPG, IRAK1, TNFRSF14, STMN4, VAT1L, GPRC5B, HMGXB3, LRIF1, ANKS4B, TNNI3, MEA1, ZNF32, IFT172, FRMD4B, NT5C3A, FBXO28, BAIAP2L1, HSD17B2, AFF1, RNF115, BEND5,
TIGAR, ALG2, TEX36, TRIM14, TRPV1, APLF, PRDM5, SLC39A13, CCDC8, TLE6, FBXO44, CHMP1A, HJURP, TRMT6, SPEN, CCNE2, ATG9A, ZIK1, JUNB, NDUFS8, CDCA4, TRIM24, CMTM3, NPHP4, INHBC,
S100A5, MIOX, TIMM29, ACTA2, STARD10, SEC11C, ZNF24, CCT4, MRPS34, ERVFRD-1, PADI1, CHMP2A, TMEM169, SLCO2A1, NUS1, BACH2, TBC1D32, NUCB1, FIGNL1, BPIFB2, RAB13, HDDC3, MBP, TYW5, BPIFB3,
FNDC11, BCL10, RNF6, P4HTM, ANKRD44, ANO4, RER1, WNT8B, DYNC1H1, DDB2, BRD8, IDH3G, CACYBP, NIPAL1, TSPO2, CYP7A1, SLC35F6, AXDND1, MTRFR, RAB11FIP5, PRDM2, PTPN18, DNAJC25, ANKLE1, GOLM2,
CDYL2, PCNA, LAD1, NOS3, SSH2, ETHE1, NEDD1, SEPHS2, KRT28, RAB20, DEGS2, GRHPR, GYG1, COPS7B, F7, BCAR1, RBMX2, JAK2, ERGIC1, NODAL, SLC11A2, GSPT1, SLC38A5, ARMCX5, EIF2S2,
PIP5K1B, TMEM266, PGS1, ACTL7B, FFAR4, ETAA1, MKKS, MPP4, GXYLT2, LYG2, PMM1, PSMA7, TPST2, SUOX, SYNRG, CASKIN2, TMEM97, ABCF1, PSMD5, PGCKA1, KCNH8, MICB, HTATIP2, EPS8L3, TNNI3K,
SUMO1, XRCC3, NPC1L1, C2orf42, SLX9, JUN, NBR1, BCL9L, SULT4A1, ARHGAP36, GKN1, TNMD, TTBK1, LOC102288414, ERAL1, RTRAF, ARRDC2, ACSL4, CCNB2, RBM44, NUP210, DUSP2, MAP1LC3B, SGCZ, HIRIP3,
ABHD4, AMER1, AAMDC, GALNT11, ATP9B, PKNOX2, GPR139, MSMO1, ZWINT, DNAJC6, LOC100505478, SLC38A12, SUPT6H, ALDH9A1, RIOX1, ZNF513, ATP5F1A, TMC1, PIGF, RNF170, G3BP2, LDLR, BCAS3, MRPL4, USP8,
ERCC6L, SH3TC1, SLC12A6, ABCB11, KIF4A, ACLY, TMEM33, DNMBP, PTPN20, PLEKHB2, MORF4L1, LEFTY1, ALPK2, SUSD2, SSC4D, KIAA2013, COXFA4L2, THAP1, PROX1, SLC12A7, RASSF2, CIDEB, TLX3, C6orf136, CYP3A7,
SHROOM2, RAB44, SNF8, MROH7, SLC9A5, ZFP82, COP1, TRPC7, ZDHHC22, RTL3, CHPT1, VANGL2, VPS35L, TCFL5, CGAS, TAS1R3, NAPRT, SALL3, CNTLN, PCYT2, AIF1L, CDC42BPG, RUVBL1, ZNF235, COPE,
MCPH1, MAG, RSPH3, RPL4, ELP3, TYMP, GREB1L, GPC5, ACTB, KRT6B, P2RY13, NDUFB10, PABPC1, MIP, MAPRE1, PRKCSH, PCDHAC2, COMTD1, HCN2, ALDH1B1, PLAC8, LETM2, ARL2BP, LRP11, LMBR1L,
SQLE, LOC152586, INTS11, GK5, TAFA5, NFAM1, UBE2E2, GLTP, RNF166, CNOT6, NHLH1, ADH5, GPSM3, LNPEP, LRRC8C, DSC2, WNT3A, DEF8, ALOX5, SCEL, MIA, ADAMTS16, GOLGB1, RGS2, COX14,
RPS11, MYB, CWC22, SLC25A24, HEYL, MOSPD1, PTCRA, TMPRSS5, HLA-DQA1, RBM18, TRIM36, NPBWR1, SNX32, NDUFAB1, DUOXA1, DLX5, IRF1, FAM149A, SERPINI2, RNF7, PLAAT5, PTDSS1, BPNT1, ZNF358, RDH12

Low expression (152):
C11orf68, ANKRD45, IL21R, ZMAT1, KRT18, ABTB2, CIB4, XRCC1, PDXP, ARHGAP45, CTNNB1, PLAU, CLPSL2, RAP2B, RSL24D1, ITPKA, PPP1R3C, SYNPR, MMD, KRT8, LAMC1, DIABLO, OR1L8, DMRTC2, CCR5,
SEMA3F, INSRR, PTPRB, HP, MAP3K2, TAF2, NARF, CCDC68, STK32B, TRPA1, DNAJC28, SPEM1, U2AF2, CD68, LTBP4, RPS18, OPLAH, ZNF335, SLC2A12, H2AZ2, ZYG11A, RAPGEF1, IL23A, KCNIP3, LIN7A,
TM4SF1, B9D1, LZTS2, FHIP1B, MED30, SYT1, STX11, MRI1, SNTB2, TMEM132A, OSBPL11, GET3, GPR63, ST8SIA2, ZCCHC24, RIPK1, PCSK5, IER5L, FIZ1, TBC1D20, NUP35, PDIA2, FOXP3, FBXL3, PHC1,
TXNDC9, PFKL, CYP27B1, GLRA3, DTX3, ALPL, WNK4, SLC7A11, ALPK1, FBXO22, SLC41A1, PNP, DDX4, IGFBP5, ITGAE, ITPRIP, SNAI2, NME6, ACTRT3, SGIP1, PRKCD, PAPOLA, TET3, FBXL5, CCDC14,
EP300, AP3S1, CENPE, RAI2, CUEDC1, DDR2, ACOT1, TFAP2B, CDX1, LANCL1, ATXN7L2, TRIM38, SRSF11, CTHRC1, EDNRB, ATP6V1D, AGBL5, SYT14, S100A8, SLC43A3, DLX3, SYNJ2, BSX, MRPL38, SLC19A3,
SCAI, EFCAB6, SLC16A2, RAP1B, GLI2, CD200R1L, PSMD4, XRCC4, MB21D2, KIF2B, BMPR1A, PTPN9, ARRB2, HACL1, PPT2, THBS1, MYL6, LRRC43, SLCO2B1, NSG2, WFS1, ZFAND3, INTS13, SPATA18, ZC3H3,
DOCK4, CD6
